# Acute Coronary Syndrome

Organism: Homo sapiens
Source: miEAA, HMDD precursor

microRNAs (25):
hsa-mir-652, hsa-mir-224, hsa-mir-92b, hsa-mir-21, hsa-mir-133a-2, hsa-mir-323a, hsa-mir-375, hsa-mir-1-2, hsa-mir-1-1, hsa-mir-133a-1, hsa-mir-133b, hsa-mir-15b, hsa-mir-499a, hsa-mir-146a, hsa-mir-125a, hsa-mir-223, hsa-mir-15a, hsa-mir-486-1, hsa-mir-100, hsa-mir-208b, hsa-mir-155, hsa-mir-3149, hsa-let-7e, hsa-mir-122, hsa-mir-107
